Organism: Mus musculus
Source: TISSUES (Jensen lab), knowledge channel; confidence from 1 to 5
Aspect: BrendaTissueOBO

Genes annotated directly: confidence 4, UniProtKB-RC (16):
Bod1l, Cyb561a3, Ezh1, Fto, Insig2, Kcnip2, Lgals3bp, Lztfl1, Marchf1, Pcmtd2, Pigm, Pomk, Prpf40a, Rhot1, Sorbs2, Spsb1

Term: aorta
The great arterial trunk that carries blood from the heart to be distributed by branch arteries through the body.
Identifier: BTO:0000135
Parent terms: is a artery
